Organism: Homo sapiens
Source: Harmonizome dataset TargetScan Predicted Conserved microRNA Targets
Set type: microRNA
Association: target gene-microRNA associations predicted using conserved miRNA seed sequences
Measurement: association by computational motif search

Genes (149):
RMI1, CHSY1, SNX18, NRXN3, CCDC91, NOL4, PAQR8, DLL1, PTPRE, IL17RD, ZNF644, CORO2B, SLC17A7, SYS1, NPR3, SEMA3A, ARL4A, HDAC3, RIGI, PLAGL2, CNGB1, FBXO3, ANKRD40, DPP8, SEMA4F,
PPP1R12A, VAMP4, CYLD, KCNS2, OSBPL2, RUFY3, PIK3C2B, PRKCA, DNAJB1, KCNMA1, LRRC58, NMT1, OLIG3, DENND6A, LHX4, CDK5R1, SERTAD2, LYRM2, STRN3, TLE4, JMY, GRIP2, GADD45A, TAF11, EIF2S2,
ERBB4, ZNF831, CAMK2B, MIER3, C1orf198, LRP6, YTHDF3, ADHFE1, SSX2IP, KCNH2, ATP7A, CCDC140, LUC7L3, SMG1, CPEB4, SECISBP2L, RBM46, ABI2, ABR, PLXNB1, MLEC, HSDL2, KDM5C, ZNF688, ARK2C,
TRAK2, NYNRIN, STEAP2, PCNX1, BCAP29, ADAMTS9, ATXN1L, LIN52, CHMP5, NPEPPS, TCEA1, ABCE1, PBX1, PANK3, IRAG1, PRRC2B, LENEP, DKC1, HDX, FAM20B, AEBP2, CEP20, LPIN1, ARHGEF12, GPR180,
UBE2E3, AFF3, PLP1, HOOK3, BCL11A, FAAP20, HSF5, PIKFYVE, LARP4B, C3orf80, EDEM1, DNAJC11, CSMD2, ZEB1, KIF1C, KIAA0232, NEXMIF, THSD4, ARHGAP26, CHTF8, RIMS4, HNRNPA3, TMEM132E, TRPS1, KCNN3,
MEX3A, PEG10, ATP2B4, RC3H1, PURB, RRP15, AKT3, MED1, EPM2AIP1, SPRY3, TMEM26, HUNK, FBXO45, QKI, DVL3, TNRC6B, ZBTB34, DCUN1D5, GSK3B, CUL3, RLIM, MRAS, ZC3H7B, DCX

Set: hsa-miR-500b
Link: http://www.targetscan.org/cgi-bin/targetscan/vert_70/targetscan.cgi?mirg=hsa-miR-500b
